Phospholipase D/Transphosphatidylase
Homo sapiens, Harmonizome dataset InterPro Predicted Protein Domain Annotations

Link: https://www.ebi.ac.uk/interpro/entry/IPR001736
Set type: protein domain
Association: protein-protein domain associations by sequence similarity to domain signatures
Measurement: association by computational motif search

Genes (7):
PLD1 PLD3 PLD5 PGS1 PLD4 PLD6 PLD2
